Organism: Homo sapiens
Source: ChEA3, GTEx co-expression library
Content: the 300 genes whose expression follows the factor's most closely across GTEx samples

Co-expressed genes (300):
HOTAIR, HOXC-AS3, HOXC12, HOXC-AS2, HOXC4, HOXC6, XG, HOXA10-AS, HOXC10, EN1, AGAP2-AS1, HOXC9, HOXC13-AS, HOXC8, CD109, GNB4, HOXC5, HOXC-AS1, PROKR1, SHOX2, FANCE, MYOF, TWIST1, FBXO28, TMTC3,
SNAI2, MMP14, PRRX2, NLRP10, LINC01956, PTPN14, PCDHGB4, FRMD6, HOXA9, SSR4P1, SERPINB8, NOTCH2, EEA1, VASN, AJUBA, PRR16, TWIST2, GNG12, UTP25, EGFR, DKK1, AP4E1, LOX, TBX18, TRIM35,
PCDHGA11, TRAM2, SRY, CTHRC1, KTN1-AS1, MSX2, SLC38A2, XPC, RAET1E-AS1, LINC00619, TMEM45A, CMKLR2, STXBP5, TMEM43, FAP, ZW10, TLCD3A, LINC02454, STAG1, VGLL3, GPNMB, ACBD3, TRAF3IP2, AXL, SERPINB7,
CDYL, LINC01204, MYO1E, INKA1, MME, ASCC3, RPSAP52, GPX8, RRAGC, LRRC8E, DEGS1, PCDH18, CHML, RALBP1, ANXA2, HTR1B, GPR176, ALX1, LINC01117, ROR1, LINC00517, PWP1, DLX3, PRRX1, SERPINA12,
ZNF416, BCL9L, COL6A3, CRIM1, PGRMC2, ZFP64, GAS6-DT, MID2, PTGES, ZNF16, PCDHGA10, DMKN, C12orf75, SLC35F2, GTF2H1, SNW1, FAM87B, RNF227, RNH1, LINC02017, IDE, STEAP1B, FOXN3, FZD6, ALOXE3,
COL1A2, HTR7P1, ETV3, TTC27, DLX5, GUSBP5, DSEL, YIPF5, BCL2L2-PABPN1, YY2, EXOSC7, LINC01265, KRT10, SNAPC1, ALOX12B, NT5E, CD276, THEM5, LNPK, ACVR1, KPLCE, HOXA7, CDSN, DIRC1, APPL2,
LINC01960, MED1, CDCA4, FAF2, LY6G6C, NCK1, FN1, ZNF623, METRNL, MGME1, CTSK, PAPPA, CTTNBP2NL, POFUT3, PIGC, ADM, TBC1D23, CALU, EEF2K, LMNA, KPRP, ZZZ3, ABCA12, FBXW8, POLH,
CASP14, MB21D2, DHX8, KRTDAP, MYOSLID, RRM1, PCDHGA7, CENPP, ACER1, RASAL2-AS1, KRT80, SNX21, MED13L, ACVR2A, ULBP3, HS3ST6, WFDC5, BPIFC, LINC01111, KIRREL1, BRIX1, C6orf15, LINC02247, LCE2B, UTP15,
POU2F3, RECK, DSC1, EXOC4, LORICRIN, DSE, TAF1B, BARD1, PSAPL1, CCBE1, ASPRV1, ADGRF2P, GJB4, GSDMA, TPM4, SRP72, CLEC2A, LYRM4-AS1, ALKBH8, DSG1, AMMECR1, MIR199A2, DR1, NOTCH3, LRP4-AS1,
ADAMTS6, POLR3C, COL5A2, MAML2, IFFO2, IGF2BP2, CLEC11A, ITGBL1, CNOT12, KLK5, RAB3GAP1, TMEM237, GOLGA5, HMGXB4, SBSN, CHRNA9, AEBP2, PLIN3, LCE1A, LYPD6B, VPS26A, SNX7, WASHC5, ACKR4, TIPE3,
KRT1, TUFT1, LINC01376, HMGA2, TMEM115, FOXC2-AS1, EXT2, IGFL3, ATP7A, LINC00960, UEVLD, GNAI3, ANGPT1, PAX3, LIPM, TREX2, TINCR, FKBP9, ZNF526, TGM5, SDR9C7, LCE1C, OR10A3, LGALSL, BLMH,
POF1B, NIPAL4, KLC3, EPS8, ALKBH2, RFX8, DCAF4, CALML5, INSYN2B, GTF3C4, BICD2, LAMC1-AS1, LRP12, GAR1, KCNK7, NHLRC1, LCE2C, APOOL, LOXL2, ANKRD28, ZNF649, IKBIP, FBN1, WNT5A, PLA2G4E

Transcription factor: HOXC11 (homeobox C11)
